Compound: SB-614067-R
Species: Homo sapiens
Database: Probes & Drugs

Targets (9):
- PKN3 (protein kinase N3): inhibitor; biochemical pActivity 6.9
- MAPK14 (mitogen-activated protein kinase 14): inhibitor; biochemical pActivity 5.93
- ACVR1B (activin A receptor type 1B): inhibitor; biochemical pActivity 6.07
- MAPKAPK2 (MAPK activated protein kinase 2): inhibitor; biochemical pActivity 6.06
- CSNK1E (casein kinase 1 epsilon): inhibitor; biochemical pActivity 5.93
- CSNK1D (casein kinase 1 delta): inhibitor; biochemical pActivity 6.36
- BRAF (B-Raf proto-oncogene, serine/threonine kinase): inhibitor; biochemical pActivity 6.31
- RIPK2 (receptor interacting serine/threonine kinase 2): inhibitor; biochemical pActivity 6.5
- TGFBR1 (transforming growth factor beta receptor 1): inhibitor; biochemical pActivity 5.93
